Cell type: CD4 T cells, Skin
Species: Homo sapiens
Database: singleCellBase
Subtypes: Tregs; T helper cells; CD4 naive T cells; CD4 T cells and Treg cells
Papers: Metabolic landscape of the tumor microenvironment at single cell resolution | A Cancer Cell Program Promotes T Cell Exclusion and Resistance to Checkpoint Blockade | Clonal replacement of tumor-specific T cells following PD-1 blockade | Spatially resolved analyses link genomic and immune diversity and reveal unfavorable neutrophil activation in melanoma
Tissue: Skin

Markers, PMID 29590628 (3):
- CD25
- CD4 (CD4 molecule)
- FOX3P

Markers, PMID 29590628 (3):
FOX3P CD25 CD4

Markers, PMID 30388455 (6):
- CCR7 (C-C motif chemokine receptor 7)
- CD3D (CD3 delta subunit of T-cell receptor complex)
- CD3E (CD3 epsilon subunit of T-cell receptor complex)
- CD3G (CD3 gamma subunit of T-cell receptor complex)
- CD4 (CD4 molecule)
- SELL (selectin L)

Markers, PMID 31359002 (6):
- CD2 (CD2 molecule)
- CD3D (CD3 delta subunit of T-cell receptor complex)
- CD3E (CD3 epsilon subunit of T-cell receptor complex)
- CD3G (CD3 gamma subunit of T-cell receptor complex)
- CD4 (CD4 molecule)
- FOXP3 (forkhead box P3)

Markers, PMID 32296058 (2):
CD4, IL7R
